nucleocytoplasmic carrier activity
Candida dubliniensis CD36, Gene Ontology annotations

Binding to and carrying a cargo between the nucleus and the cytoplasm by moving along with the cargo. The cargo can be either a RNA or a protein.

Identifier: GO:0140142
Synonyms: nucleocytoplasmic importin/exportin activity
Parent terms: is a molecular carrier activity
Child terms with annotated genes: nuclear export signal receptor activity (1); nuclear import signal receptor activity (1)
Aspect: molecular function
Evidence codes: IEA electronic annotation

Genes annotated directly (2):
- CD36_50180 (karyopherin alpha): enables, IEA
- NUP49 (FG-nucleoporin): enables, IEA

Further genes annotated to more specific terms (2):
CRM1, CD36_33920
